Organism: Homo sapiens
Source: TFLink, small-scale evidence

Targets (1):
- IL17RB (interleukin 17 receptor B): inferred by curator [TRRUST]; PMID 29087512, 25043012

Transcription factor: MEIS2 (Meis homeobox 2)
